microRNA set: GREB1
Species: Homo sapiens
Database: miEAA, TransmiR Transcription factors precursor

microRNAs (28):
hsa-mir-7159, hsa-mir-550b-2, hsa-mir-454, hsa-mir-6793, hsa-mir-4506, hsa-mir-6811, hsa-mir-550b-1, hsa-mir-4648, hsa-mir-4505, hsa-mir-21, hsa-mir-550a-2, hsa-mir-3162, hsa-mir-4485, hsa-mir-550a-1, hsa-mir-638, hsa-mir-4530, hsa-mir-95, hsa-mir-1910, hsa-mir-12122, hsa-mir-4756, hsa-mir-4256, hsa-mir-12117, hsa-mir-5093, hsa-mir-4748, hsa-mir-301a,
hsa-mir-12136, hsa-mir-6775, hsa-mir-612
